# Muscle cells, Kidney

Organism: Homo sapiens
Source: singleCellBase
Tissue: Kidney

Markers, PMID 30858339 (2):
MYOG, MYOD1

Markers, PMID 32107344 (4):
TAGLN, ITGA8, SYNPO2, ACTA2

Markers, PMID 33162821 (6):
MGP SPARCL1 COXFA4L2 PDGFRB TPPP3 LHFPL6

Subtypes: Vascular smooth muscle cells
Papers: Reporter_based fate mapping in Human kidney organoids confirms nephron lineage relationships and reveals synchronous nephron formation | Single cell transcriptomics identifies focal segmental glomerulosclerosis remission endothelial biomarker | Identification of a novel cancer stem cell subpopulation that promotes progression of Human fatal renal cell carcinoma by single-cell RNA-seq analysis
